Primitive hematopoiesis cell, Undefined
Homo sapiens, CellMarker 2.0

Papers: Single-cell analyses and machine learning define hematopoietic progenitor and HSC-like cells derived from human PSCs. Blood 2020 (PMID 32614947)
Tissue: Undefined
Condition: normal

Marker genes (1):
- HBE1 (hemoglobin subunit epsilon 1): experiment (PMID 32614947)
